# sensillum of sacculus chamber I

Organism: Drosophila melanogaster
Source: FlyBase phenotype annotations (phenotypic class, or the anatomical structure affected)

Sensillum of chamber I of the sacculus of the antenna (Shanbhag et al., 1995). It is devoid of pores, has no socket at the base and gradually tapers at the distal end, which has an irregularly-sculpted surface (Shanbhag et al., 1995). It houses the sensory dendrites of two hygrosensory neurons, expressing Ir40a and Ir68a (Shanbhag et al., 1995; Marin et al., 2020). Some of these sensilla additionally house one thermosensory neuron, expressing Ir21a (Shanbhag et al., 1995; Marin et al., 2020).

Genes whose perturbation gives this phenotype (1):
- ato (atonal): ato<1> PMID:9189759

Identifier: FBbt:00004184
Synonyms: basiconic sensillum of sacculus; no-pore basiconic sensillum; no-pore sensilla basiconica; np-SB
Parent terms: is a hygrosensitive sensory organ; is a sensillum of sacculus; part of chamber I of sacculus
